Organism: Homo sapiens
Source: DisGeNET, all sources
Class: Disease or Syndrome

Score below 0.1, mostly text-mined (273):
VEGFA MTHFR PGF IL10 PROK1 BCL2 BDNF FGF2 IFNG IGF1 IL6 LEP LGALS9 PGR SHBG TNF TP53 CXCR4 ADIPOQ HAVCR2 AMH BMP2 CD28 CRP CYP11A1
CYP26A1 DSG2 EGFR ESR1 FGFR2 GJA1 HSD11B2 IFNA1 IFNA13 IL1B IL2 IL4 LIF MMP9 NOS3 PPARG PRKAR1A PRKAR2A PRL RARRES2 RHD BRD2 CCL2 CXCL12 TLR4
VDR ARID1A FST PROKR1 CD274 FOXP3 CHDH IL33 PROKR2 NAT1 AFP AGTR1 AHR ANGPT1 ANGPT2 ANXA1 ANXA5 AQP4 BCL6 BMI1 BMPR1A BMPR1B BMPR2 DST CALR
CCNA2 CD80 CD86 CGA CGB3 CCR5 CCR6 CCR7 CMKLR1 CRH CSF3 CTNNB1 CTSE CYP1A1 CYP19A1 DCN GADD45A DHFR DOCK1 STX2 ERBB4 ERN1 ESR2 ETV4 F5
FAAH FABP4 FCGR3A FCGR3B FGF7 FGF9 FGFR1 FGR VEGFD FKBP4 FOXO3 FUT4 GH1 GHRH GNB3 GSTM1 GSTT1 HDAC2 HIF1A HLA-F NR4A1 HSD3B1 HSD11B1 HTC2 IFNGR1
IFNGR2 IL4R ILK KDR LASP1 LGALS3 FADS3 MDM2 MMP2 MMP3 MMP7 MMP10 MMP13 MMP15 MT-CO2 MTR MTRR NCAM1 NME1 NTRK2 ODC1 OSM OTC OVGP1 PAEP
PRDX1 SERPINE1 PCSK5 PDCD1 PECAM1 CFP PFKFB3 ABCB1 SERPINB5 PIGF PIK3CA PIK3CB PIK3CD PIK3CG PLXNB1 PML POMC PPARA PRKG2 PTGIR PTGIS PTGS2 S100A8 S100A9 CCL4
CCL5 CCL14 CCL20 CCL21 CCL23 CXCL6 SDC4 SELENOP SGK1 SLC2A1 TRBV20OR9-2 TDO2 PRDX2 TG TGFB1 THBS1 TIMP1 TPO TRC-GCA24-1 TTN WNT5A PXDN USP7 DEK FXR1
H3-4 SPARCL1 PROM1 DEDD SLIT2 MDC1 PCLAF CERT1 NAMPT ADGRG2 CALCRL RAMP1 DSCR4 CRISP3 NDRG1 NCOA2 TXNIP EBP CORIN KDM5B COPS5 IL24 PDCD10 KLF8 DKK1
PALLD CRTC1 LY96 MTHFD1L ACAD8 PALD1 PDCD4 CSDC2 LGALS13 PARVB ERVW-1 ADIPOR1 HSD17B7 TPPP3 ANO1 EXOC2 PAG1 ANGPTL8 MYDGF LGALS14 ACKR3 SCAF1 PAPPA2 IL25 NDRG4
FTO DHRS11 MMEL1 ADIPOR2 CCM2 KISS1R WDR20 CGB5 MUC16 HTRA3 CGB8 PIK3IP1 CREBRF HSD17B13 LIN28B MIR145 MIR210 MIR96 MIR499A PRSS56 UCA1 HOTAIR LINC01672

Disease: early pregnancy
UMLS: C0747845
